Organism: Homo sapiens
Source: miEAA, miRTarBase mature

microRNAs (31):
- hsa-miR-4789-5p
- hsa-miR-7157-5p
- hsa-miR-4672
- hsa-miR-199a-3p
- hsa-miR-298
- hsa-miR-1179
- hsa-miR-335-3p
- hsa-miR-581
- hsa-miR-199b-3p
- hsa-miR-3129-5p
- hsa-miR-509-5p
- hsa-miR-6768-5p
- hsa-miR-4418
- hsa-miR-9-5p
- hsa-miR-124-3p
- hsa-miR-509-3-5p
- hsa-miR-4761-3p
- hsa-miR-215-5p
- hsa-miR-378a-3p
- hsa-miR-548t-5p
- hsa-miR-5692a
- hsa-miR-103a-3p
- hsa-miR-5681a
- hsa-miR-192-5p
- hsa-miR-548az-5p
- hsa-miR-936
- hsa-miR-4310
- hsa-miR-222-5p
- hsa-miR-548n
- hsa-miR-3158-5p
- hsa-miR-1264

microRNA set: ID2
